Set: PMC7614775-EMS178742-supplement-Proteomics Table 2.pdf-237-PHF20 PHF20
Species: Homo sapiens
Database: Enrichr library Rummagene transcription factors
Study: PMC7614775
Set type: gene sets mined from supplementary tables of open-access papers
Resource: https://rummagene.com/

Genes (52):
HIP1R RCSD1 ABCC1 COPB1 RANBP2 PREP PSMD10 ANKHD1 PPA1 ETHE1 TMEM154 PFKFB4 PRKD2 NLRC5 SMG7 MAVS SIRT7 PGK1 TOMM40 RBM47 AGO1 TRIM58 TUBA1A TOLLIP AGO2
GMPR PFKFB3 GMPR2 TRIM27 TRAPPC10 UTP23 AGO3 ADAP1 USP39 PRKDC WDR1 PPIL4 TUBA4A CERT1 ADH5 ACAA1 NEDD1 STX17 NUP85 ANKHD1-EIF4EBP3 TRAPPC9 GATAD2A LPXN SEPHS1 OGT
ECH1 HDGF
